# Pulpitis

Organism: Homo sapiens
Source: Enrichr library DisGeNET
Set type: genes associated with a disease
Resource: https://www.disgenet.org

Genes (17):
AGER, COX8A, CXCL10, DEFB1, DMP1, EPHA7, HMGB1, IFNG, IL10, IL1R1, IL4, IST1, PDLIM7, TLR4, TNF, VEGFA, WNT5A
